Organism: Homo sapiens
Source: HumanCyc, ConsensusPathDB

Genes (3):
- GLUD1 (glutamate dehydrogenase 1)
- GLUD1P5 (glutamate dehydrogenase 1 pseudogene 5)
- GLUD2 (glutamate dehydrogenase 2)

Pathway: glutamate biosynthesis/degradation
